adenylate cyclase-activating G protein-coupled bile acid receptor signaling pathway
Macaca mulatta, Gene Ontology annotations

An adenylate cyclase-activating G protein-coupled receptor signaling pathway initiated by a ligand binding to a bile acid receptor on the surface of the target cell, and ending with the regulation of a downstream cellular process.

Identifier: GO:0038184
Parent terms: is a cell surface receptor signaling pathway; is a adenylate cyclase-activating G protein-coupled receptor signaling pathway; is a bile acid signaling pathway
Aspect: biological process
Evidence codes: IBA biological aspect of ancestor; IEA electronic annotation

Genes annotated directly (2):
- GPBAR1 (G protein-coupled bile acid receptor 1): involved in, IBA; IEA
- LOC694289: involved in, IEA
